# congenital myopathy 10A

Organism: Homo sapiens
Source: Alliance of Genome Resources disease annotations
Evidence codes: IAGP association of genotype and phenotype

A congenital myopathy characterized by proximal and generalized muscle weakness, respiratory difficulties, joint contractures, and scoliosis that has material basis in homozygous or compound heterozygous mutation in MEGF10 on chromosome 5q23.2.

Associated genes (1):
- MEGF10 (multiple EGF like domains 10): implicated, IAGP

Identifier: DOID:0111333
Synonyms: CMYO10A; CMYP10A; congenital myopathy 10A, severe variant; early-onset myopathy-areflexia-respiratory distress-dysphagia syndrome; EMARDD; MEGF10-related myopathy
Parent terms: is a autosomal recessive disease; is a congenital myopathy; is a Deglutition Disorders; is a Respiration Disorders; is a Abnormal Reflexes
